# PROROXAN

Organism: Homo sapiens
Source: DGIdb

Targets (4):
- AR (androgen receptor): DTC
- EHMT2 (euchromatic histone lysine methyltransferase 2): DTC
- GMNN (geminin DNA replication inhibitor): DTC
- VDR (vitamin D receptor): DTC
